atypical autism
Homo sapiens, Harmonizome dataset DISEASES Text-mining Gene-Disease Association Evidence Scores

An autism spectrum disorder that involves some autistic symptoms occuring after age 3 with an abscence of all the traits necessary for a diagnosis of autism. (Human Disease Ontology, DOID_0060042)

Set type: disease
Association: gene-disease associations from automated text-mining of biomedical literature
Measurement: association by text-mining

Genes (39):
- RAB11FIP5 (RAB11 family interacting protein 5)
- MED22 (mediator complex subunit 22)
- CARS2 (cysteinyl-tRNA synthetase 2, mitochondrial)
- CARS1 (cysteinyl-tRNA synthetase 1)
- UPF3A (UPF3A regulator of nonsense mediated mRNA decay)
- MCF2L (MCF.2 cell line derived transforming sequence like)
- NLGN3 (neuroligin 3)
- ARHGAP24 (Rho GTPase activating protein 24)
- ATG4C (autophagy related 4C cysteine peptidase)
- STATH (statherin)
- TMEM185A (transmembrane protein 185A)
- HTN1 (histatin 1)
- LXN (latexin)
- ST7 (suppression of tumorigenicity 7)
- GABRB3 (gamma-aminobutyric acid type A receptor subunit beta3)
- IMMP2L (inner mitochondrial membrane peptidase subunit 2)
- ZBTB20 (zinc finger and BTB domain containing 20)
- NLGN4X (neuroligin 4 X-linked)
- AVPR1A (arginine vasopressin receptor 1A)
- OXTR (oxytocin receptor)
- SLC16A7 (solute carrier family 16 member 7)
- SHANK3 (SH3 and multiple ankyrin repeat domains 3)
- FMR1 (fragile X messenger ribonucleoprotein 1)
- NRXN1 (neurexin 1)
- CNTNAP2 (contactin associated protein 2)
- SLC6A4 (solute carrier family 6 member 4)
- SNRPN (small nuclear ribonucleoprotein polypeptide N)
- AFF2 (ALF transcription elongation factor 2)
- RNASE2 (ribonuclease A family member 2)
- DRD3 (dopamine receptor D3)
- UBE3A (ubiquitin protein ligase E3A)
- RELN (reelin)
- FOXP2 (forkhead box P2)
- FGD1 (FYVE, RhoGEF and PH domain containing 1)
- MPIG6B (megakaryocyte and platelet inhibitory receptor G6b)
- MECP2 (methyl-CpG binding protein 2)
- TBX1 (T-box transcription factor 1)
- HMGB1 (high mobility group box 1)
- GAD2 (glutamate decarboxylase 2)
